Organism: Escherichia coli K-12
Source: Gene Ontology annotations
Aspect: molecular function
Evidence codes: NAS non-traceable author statement

Complexes and other annotated entities (1):
- Oligopeptide ABC transporter complex: enables, NAS PMID:3536860

GO term: high-affinity oligopeptide transmembrane transporter activity
Enables the transfer of oligopeptide from one side of a membrane to the other. In high-affinity transport the transporter is able to bind the solute even if it is only present at very low concentrations. Oligopeptides are molecules that contain a small number (2 to 20) of amino-acid residues connected by peptide linkages.
Identifier: GO:0015334
Synonyms: high affinity oligopeptide transporter activity
Parent terms: is a oligopeptide transmembrane transporter activity
